# Never eat sugar or foods/drinks containing sugar 6144 4

Organism: Homo sapiens
Source: Enrichr library UK Biobank GWAS v1
Set type: genes mapped to variants associated with a trait
Resource: https://www.ukbiobank.ac.uk/tag/gwas/

Genes (22):
- B3GNT2 (UDP-GlcNAc:betaGal beta-1,3-N-acetylglucosaminyltransferase 2)
- SLC39A8 (solute carrier family 39 member 8)
- LONRF2 (LON peptidase N-terminal domain and ring finger 2)
- CRIM1 (cysteine rich transmembrane BMP regulator 1)
- HNF1A (HNF1 homeobox A)
- TOB2 (transducer of ERBB2, 2)
- EXOC4 (exocyst complex component 4)
- CYP2D6 (cytochrome P450 family 2 subfamily D member 6 (gene/pseudogene))
- TRMT10C (tRNA methyltransferase 10C, mitochondrial RNase P subunit)
- PDCD6IP (programmed cell death 6 interacting protein)
- ZCCHC12 (zinc finger CCHC-type containing 12)
- XKR6 (XK related 6)
- PTPRT (protein tyrosine phosphatase receptor type T)
- RPL10L (ribosomal protein L10 like)
- TANK (TRAF family member associated NFKB activator)
- CTC1 (CST telomere replication complex component 1)
- TTLL11 (tubulin tyrosine ligase like 11)
- TCF7L2 (transcription factor 7 like 2)
- SRPK2 (SRSF protein kinase 2)
- UBE2Z (ubiquitin conjugating enzyme E2 Z)
- FUT8 (fucosyltransferase 8)
- SLC35D4 (solute carrier family 35 member D4)
